Organism: Homo sapiens
Source: Enrichr library IDG Drug Targets 2022
Set type: protein targets of a drug or compound
Resource: https://drugcentral.org/

Genes (48):
NDUFB9 NDUFB8 NDUFS2 NDUFA12 NDUFAF1 NDUFS6 NDUFS3 SLC22A2 NDUFC1 NDUFS5 PRKAB1 NDUFS1 NDUFA5 NDUFA13 NDUFAF3 DPP4 NDUFA3 NDUFS8 NDUFA2 NDUFB4 NDUFV1 NDUFB6 NDUFA7 NDUFAF2 NDUFA6
SLC22A1 NDUFV3 NDUFB1 NDUFA1 NDUFB10 NDUFA10 NDUFA11 NDUFA9 NDUFAB1 NDUFB5 SLC22A3 NDUFB3 COXFA4L2 NDUFS7 NDUFV2 NDUFB11 NDUFB7 COXFA4 NDUFA8 NDUFAF4 NDUFB2 NDUFC2 NDUFS4

Gene set: Metformin
